DPRX (divergent-paired related homeobox)
Homo sapiens, ChEA3 tissue library, colon

Content: genes co-expressed with the factor in samples of this tissue

Co-expressed genes (300):
RP4-655C5.7, OR4E2, RP11-114N19.5, LIPT1P1, ZNF885P, USP12PX, XXBAC-B476C20.10, ART4, PLA2G4C, OR4C7P, OTOF, KCNIP1, USP9YP15, MOV10L1, PLSCR4, NRG3, REG1CP, RP11-101E5.7, CTD-2028E8.1, NOTCH2P1, SLC30A3, BMX, CASP12, RP11-443B9.1, EFEMP1,
OR5H4P, RELN, COP1P1, RP11-652G5.1, ANKRD1, RP1-92C4.1, OPN1LW, ABCA4, RHOJ, BMP6, OPN1MW, GPRC5B, TBX1, TRBVB, PDGFB, UBFD1P1, C2orf69P4, FLRT2, OR6P1, P4HA3, FOXC2, MYCT1, ROBO4, NTN4, GLRB,
KLHL4, LAMP3, RPL13AP5, PIEZO2, MYLK2, TCF7L1, ZNF521, MRGPRX4, DIPK2B, EDN1, TM4SF18, ELAPOR2, TIE1, TIPE3, SEMA3G, CDH5, MMRN1, FTH1P15, WBP1LP5, NDRG4, RP11-505K1.1, TAL1, RP11-382A20.3, RP11-310K10.1, AFAP1L1,
OR1L8, CDH13, ZDHHC14, HCRTR1, COL4A2, ERG, SHE, GRAPL, CYP2AC1P, GNG11, HEY1, TMEM235, SLC6A15, PDPN, AC073464.4, ANGPT2, FLT4, HHIP, TFPI, RP1-48J14.1, FBXL7, LEPR, UBE2HP1, ESM1, ANP32BP3,
EXOC6, ECSCR, OR1S2, TSPAN18, TIPE1, RPS6KA2, QRFPR, GALNT18, FGD5, THBS1, THSD1, CALHM4, USHBP1, VWFP1, DNAJC5G, RP11-441M10.1, GSTA10P, PDE2A, HSPG2, USP17L12, AWAT2, ANP32BP2, CRIM1, PROX1, GRAP,
ZNF541, NID1, MRPL50P2, NTAN1, ALDH1A1, FAR2P2, LDB2, ENTREP1, TRPV4, PARVB, PPP1R2P10, NALCN, PSG8, CD34, KCTD12, SHROOM4, PECAM1, RHOQP3, HERC2P3, RP4-673D20.5, TDRD10, NFIB, PCDHGA4, TCF4, AC112198.1,
RP11-756P10.7, RP11-578F21.4, COL4A1, PODXL, CYP26C1, PEAR1, ARMCX2, LRRC32, KDR, ALPK3, RP11-793H4.1, ARHGEF28, HMGN2P15, MYH10, CYB5R3, LAMA4, RP11-560L11.1, COL8A1, EMCN, GIPC3, PRCP, HNRNPUP1, ENG, PXDN, MFAP2,
RIMKLB, NRP2, ADGRL4, CTD-2054N24.1, DNAJB4, PLXND1, OR7E89P, SIRPA, SOX7, CDK2AP2P2, EPAS1, MID2, VWCE, CNTNAP1, HECW2, TEK, OR13G1, OR52E4, ABI3BP, IL6ST, BEND3P2, CNTNAP3, NDUFA5P12, RASGRP3, RPS6P23,
PAPLN, AC004837.3, SELENON, APLP2, CRISP2, CSGALNACT1, RP11-748H22.1, CCT6P4, CCIN, HOMER3, DOCK9, EFNA5, GARRE1, S1PR1, RP11-341B24.3, GGTLC4P, VWF, HYAL2, A4GALT, PCDHGA9, CCDC188, LRRC70, ARAP3, BCL6B, NLGN4Y,
RASGRF2, NPBWR1, SLC2A12, ARHGAP31, MTND4P31, SLC38A7, HTR1B, CH17-296N19.1, ABLIM3, FRMD4A, DOCK6, TGFBR2, RP11-448N3.1, OR4A43P, RP11-599J14.2, TMEM255B, RP11-51F16.8, CTD-2353N24.1, MAP7D3, CALCRL, CAVIN2, ARHGEF15, ST6GALNAC3, STARD8, SNCA,
SCN1B, PCDHGB7, SPHK1, ANKRD55, CNN3, CCDC149, PKHD1L1, ADRB1, FBXO39, SMCO3, GOLGA6L5P, AC073621.2, RFPL4AL1, CARD6, RP11-693N9.2, H2AC3P, FZD4, NOX4, ADGRF5, KIF17, RGS3, HMGB3P11, RP11-82H13.2, TEX38, CLEC4M,
OR2R1P, AQP7P5, RHO, MPDZ, FLI1, CTD-2207O23.10, CD24P2, AL050303.11, OR8H1, PXDC1, LAMB2, EXOC3L1, GIMAP8, NINL, TMOD2, COLEC12, RP11-532F6.2, TTLL5, TNFAIP1, RP11-341G2.3, CCN1, AC107083.1, MTND4P2, MCTP1, TSPAN14
